U4 snRNP
Dictyostelium discoideum, Gene Ontology annotations

A ribonucleoprotein complex that contains small nuclear RNA U4, a heptameric ring of Sm proteins, as well as several proteins that are unique to the U4 snRNP, most of which remain associated with the U4 snRNA both while the U4 snRNP is free or assembled into the U4/U6 snRNP or into a series of spliceosomal complexes.

Identifier: GO:0005687
Synonyms: snRNP U4
Parent terms: is a spliceosomal snRNP complex
Aspect: cellular component
Evidence codes: IBA biological aspect of ancestor; IEA electronic annotation; ISS sequence or structural similarity

Genes annotated directly (8):
- prpf31 (pre-mRNA processing factor 31): part of, IBA
- snrpb (LSM domain-containing protein): part of, ISS; IBA
- snrpD1 (LSM domain-containing protein): part of, IBA
- snrpD2 (LSM domain-containing protein): part of, ISS
- snrpD3 (LSM domain-containing protein): part of, IBA
- snrpE (small nuclear ribonucleoprotein E): part of, IBA; IEA
- snrpF (LSM domain-containing protein): part of, ISS
- snrpG (LSM domain-containing protein): part of, ISS; IBA
